GO term: caveola
Species: Canis lupus familiaris
Database: Gene Ontology annotations
Description: A membrane raft that forms small pit, depression, or invagination that communicates with the outside of a cell and extends inward, indenting the cytoplasm and the cell membrane. Examples include flask-shaped invaginations of the plasma membrane in adipocytes associated with caveolin proteins, and minute pits or incuppings of the cell membrane formed during pinocytosis. Caveolae may be pinched off to form free vesicles within the cytoplasm.
Identifier: GO:0005901
Synonyms: caveolae
Parent terms: is a plasma membrane raft
Child terms with annotated genes: caveolar macromolecular signaling complex (1); flotillin complex (8); caveola neck (1)
Aspect: cellular component
Evidence codes: IBA biological aspect of ancestor; IDA direct assay; IEA electronic annotation; ISA sequence alignment; ISS sequence or structural similarity

Genes annotated directly (7):
- KCNMA1 (potassium calcium-activated channel subfamily M alpha 1): located in, IEA; ISA PMID:8973172
- SMPD2 (sphingomyelin phosphodiesterase 2): is active in, IBA
- CAV1 (caveolin 1): is active in, IBA | located in, IDA PMID:8385608; IEA
- CLN3 (CLN3 lysosomal/endosomal transmembrane protein, battenin): located in, IEA; ISS
- CAV2 (caveolin 2): is active in, IBA | located in, IEA; ISS PMID:15703204
- HSP90AA1 (heat shock protein 90 alpha family class A member 1): is active in, IEA
- FXYD1 (FXYD domain containing ion transport regulator 1): located in, IEA; ISS

Genes annotated directly: located in, IEA (30):
A0A8I3NHW4 A0A8I3SCQ1 ADCY8 ADRA1A ADRA1B AQP1 ASAH2 CDH13 DLC1 ENTPD1 F2R HCK HDAC6 HTR2A IRS1 JAK2 KIF18A LIPE MAPK1 MAPK3 NOS3 PACSIN2 PLPP1 PLVAP POPDC1
SCARB1 SCN5A SRC TGFBR2 TRPC4

Genes annotated directly: colocalizes with, IEA (5):
BMPR1A, BMPR2, LRP6, NOS1, SMO

Genes annotated directly: is active in, IBA | located in, IEA (8):
CAV3, CAVIN3, CAVIN4, ADTRP, CD36, CAVIN1, CAVIN2, LRP8

Further genes annotated to more specific terms (9):
- CTNNB1 (catenin beta 1)
- LRRK2 (leucine rich repeat kinase 2)
- CBL (Cbl proto-oncogene)
- SLC6A3 (solute carrier family 6 member 3)
- CDH1 (cadherin 1)
- LOC489647 (cadherin-1-like)
- CORO1C (coronin 1C)
- FLOT1 (flotillin 1)
- FLOT2 (flotillin 2)
